Organism: Homo sapiens
Source: miEAA, GO Annotations mature

microRNAs (1):
- hsa-miR-34a-5p

microRNA set: negative regulation of calcium ion import (GO:0090281)
